Gene list: GOBP_NEGATIVE_REGULATION_OF_OLIGODENDROCYTE_DIFFERENTIATION
Species: Homo sapiens
Database: MSigDB 2026.2.Hs, GO biological process
Description: negative regulation of oligodendrocyte differentiation
Exact source: GO:0048715

Members (8):
NF1 DUSP10 DAAM2 HES5 HES1 NOTCH1 TMEM98 DRD3
